embryonic skeletal limb joint morphogenesis
Rattus norvegicus, Gene Ontology annotations

The process, occurring in the embryo, in which the anatomical structures of a skeletal limb joint are generated and organized. A skeletal limb joint is the connecting structure between the bones of a limb.

Identifier: GO:0036023
Parent terms: is a limb joint morphogenesis; is a embryonic skeletal joint morphogenesis; part of embryonic limb morphogenesis
Aspect: biological process
Evidence codes: ISO sequence orthology

Genes annotated directly (3):
- Osr1 (odd-skipped related transcription factor 1): involved in, ISO
- Ctnnb1 (catenin beta 1): involved in, ISO
- Osr2 (odd-skipped related transcription factor 2): involved in, ISO
